proventriculus
Drosophila melanogaster, Alliance of Genome Resources curated wild-type expression

Bulb-shaped organ at the junction of the foregut and midgut that regulates the passage of food into the midgut. The proventriculus folds back on itself to produce three epithelial layers: internally the posterior region of the esophagus, an intermediate (recurrent) layer, derived from the ectodermal foregut and the midgut, and an external anterior projection of the endodermal midgut, which grows over the esophageal region. The inner two layers form the gastric valve (cardial valve) while the outer layer is defined as the wall of the proventriculus. The cuticle that lines the inner wall is thicker than other regions in the cardia, and it forms several longitudinal folds, causing the esophageal lumen to appear irregular in cross section. Between the intermediate and outer wall is the cardia lumen, which opens posteriorly into the lumen of the midgut. The anterior region secretes the peritrophic membrane into the cardia lumen. The epithelium is surrounded by a thin tunic of striated muscle fibers.

Identifier: FBbt:00005752
Synonyms: cardia
Parent terms: is a multi-tissue structure; is a gut section
Child terms with annotated genes: embryonic/larval proventriculus (147); adult proventriculus (26); peritrophic membrane (1); embryonic proventriculus (375); proventriculus intermediate layer (2); proventriculus outer layer (3)
Further genes annotated only to more specific terms: 494

Genes expressed here (17):
- arm (armadillo): (embryonic stage 13, protein expression) PMID:2225066
- ben (bendless): (third instar larval stage, RNA in situ) PMID:8394720
- dve (defective proventriculus): (adult stage, immunohistochemistry) PMID:21403464
- Egfr (Epidermal growth factor receptor): (adult stage, RNA in situ) PMID:1674921
- Gfrl (Glial cell line-derived neurotrophic family receptor-like): (larval stage, in situ reporter) PMID:26053861
- mirr (mirror): (embryonic stage 17, in situ reporter) PMID:28305845; (embryonic stage 12, in situ reporter) PMID:28305845; 6 more
- Mmp1 (Matrix metalloproteinase 1): (embryonic stage, immunohistochemistry) PMID:18045838
- Moca-cyp (Moca-cyp): (embryonic stage 15, immunohistochemistry) PMID:12154086; (embryonic stage 16, immunohistochemistry) PMID:12154086; 2 more
- Ns3 (Nucleostemin 3): (second instar larval stage, immunohistochemistry) PMID:23436180
- odd (odd skipped): (third instar larval stage, immunohistochemistry) PMID:21870111; (adult stage, immunohistochemistry) PMID:21403464
- Ppn (Papilin): (embryonic stage 16, immunohistochemistry) PMID:12666201; (embryonic stage 17, immunohistochemistry) PMID:12666201
- ptc (patched): (adult stage, immunohistochemistry) PMID:21403464; (adult stage, in situ reporter) PMID:21403464; 1 more
- Ret (Ret oncogene): (second instar larval stage, in situ reporter) PMID:26053861
- slp2 (sloppy paired 2): (embryonic stage 16, northern) PMID:1317319; (embryonic stage 15, northern) PMID:1317319; 3 more
- speck (speck): (embryonic stage 17, RNA in situ) PMID:8901578; (embryonic stage 15, RNA in situ) PMID:8901578; 2 more
- wg (wingless): (third instar larval stage, in situ reporter) PMID:21870111; (adult stage, in situ reporter) PMID:21403464
- yemG4 (yema gene 4): (pharate adult stage P10, RNA in situ) PMID:1699639; (prepupal stage P4(i), RNA in situ) PMID:1699639; 29 more
